Organism: Drosophila melanogaster
Source: FlyBase gene groups

Atp-binding cassette transporters (ABC-T) (52):
- E23 (Early gene at 23)
- CG31121 (uncharacterized protein)
- CG9663 (uncharacterized protein)
- CG31689 (uncharacterized protein)
- Hmt-1 (Heavy metal tolerance factor 1)
- CG11898 (uncharacterized protein)
- Mrp4 (Multidrug resistance protein 4)
- snu (snustorr)
- osy (oskyddad)
- CG17646 (uncharacterized protein)
- CG9270 (uncharacterized protein)
- CG9664 (uncharacterized protein)
- CG31793 (uncharacterized protein)
- CG6052 (uncharacterized protein)
- Atet (ABC transporter expressed in trachea)
- Mdr65 (Multi drug resistance 65)
- bw (brown)
- CG3156 (uncharacterized protein)
- CG31792 (uncharacterized protein)
- st (scarlet)
- Mdr49 (Multi drug resistance 49)
- ldd (lipid droplet defective)
- Abcd3 (ATP binding cassette subfamily D member 3)
- Abca3 (ATP binding cassette subfamily A member 3)
- CG7627 (uncharacterized protein)
- CG1824 (uncharacterized protein)
- Mdr50 (Multi drug resistance 50)
- ABCB7 (ATP binding cassette subfamily B member 7)
- MRP (Multidrug-Resistance like Protein 1)
- CG7806 (uncharacterized protein)
- CG4822 (uncharacterized protein)
- CG32091 (uncharacterized protein)
- CG11147 (uncharacterized protein)
- rdog (red dog mine)
- CG42816 (uncharacterized protein)
- CG1801 (uncharacterized protein)
- CG8908 (uncharacterized protein)
- CG31213 (uncharacterized protein)
- w (white)
- CG43672 (uncharacterized protein)
- Cftr (CF transmembrane conductance regulator)
- CG11069 (uncharacterized protein)
- l(2)03659 (lethal (2) 03659)
- Mrp5 (Multidrug resistance protein 5)
- CG5853 (uncharacterized protein)
- Sur (Sulfonylurea receptor)
- Abcd1 (ATP binding cassette subfamily D member 1)
- CG3164 (uncharacterized protein)
- CG1494 (uncharacterized protein)
- Eato (Engulfment ABC Transporter in the ovary)
- CG10505 (uncharacterized protein)
- CG10226 (uncharacterized protein)

P-type atpase transporters (P-TMT) (21):
anne, ATP7, ATP8A, ATP8B, Atpalpha, Cdc50, CG11703, CG31729, CG33298, CG33310, CG4301, CG5250, CG6230, CG9981, JYalpha, nrv1, nrv2, nrv3, PMCA, SERCA, SPoCk

Rotary atpase transporters (ROTTMT) (60):
- ATP6AP2 (ATPase H+ transporting accessory protein 2)
- ATPsynB (ATP synthase, subunit B)
- ATPsynbeta (ATP synthase, beta subunit)
- ATPsynbetaL (ATP synthase, beta subunit-like)
- ATPsynC (ATP synthase, subunit C)
- ATPsynCF6 (ATP synthase, coupling factor 6)
- ATPsynCF6L (ATP synthase, coupling factor 6-like)
- ATPsynD (ATP synthase, subunit D)
- ATPsyndelta (ATP synthase, delta subunit)
- ATPsynE (ATP synthase, subunit E)
- ATPsynepsilonL (ATP synthase, epsilon subunit-like)
- ATPsynF (ATP synthase, subunit F)
- ATPsynG (ATP synthase, subunit G)
- ATPsyngamma (ATP synthase, gamma subunit)
- ATPsynGL (ATP synthase, subunit G-like)
- ATPsynO (ATP synthase, oligomycin sensitivity conferring protein)
- blw (bellwether)
- CG15458 (uncharacterized protein)
- CG15459 (uncharacterized protein)
- CG15719 (uncharacterized protein)
- CG17300 (uncharacterized protein)
- CG5421 (uncharacterized protein)
- knon (knotted onions)
- mt:ATPase6 (mitochondrial ATPase subunit 6)
- mt:ATPase8 (mitochondrial ATPase subunit 8)
- Neb-cGP (Neb-cGP)
- sun (stunted)
- Vha100-1 (Vacuolar H[+] ATPase 100kD subunit 1)
- Vha100-2 (Vacuolar H[+] ATPase 100kD subunit 2)
- Vha100-3 (Vacuolar H[+] ATPase 100kD subunit 3)
- Vha100-4 (Vacuolar H[+] ATPase 100kD subunit 4)
- Vha100-5 (Vacuolar H[+] ATPase 100kD subunit 5)
- Vha13 (Vacuolar H[+] ATPase 13kD subunit)
- Vha14-1 (Vacuolar H[+] ATPase 14kD subunit 1)
- Vha14-2 (Vacuolar H[+] ATPase 14kD subunit 2)
- Vha16-1 (Vacuolar H[+] ATPase 16kD subunit 1)
- Vha16-2 (Vacuolar H[+] ATPase 16kD subunit 2)
- Vha16-3 (Vacuolar H[+] ATPase 16kD subunit 3)
- Vha16-4 (Vacuolar H[+] ATPase 16kD subunit 4)
- Vha16-5 (Vacuolar H[+] ATPase 16kD subunit 5)
- Vha26 (Vacuolar H[+]-ATPase 26kD subunit)
- Vha36-1 (Vacuolar H[+] ATPase 36kD subunit 1)
- Vha36-2 (Vacuolar H[+] ATPase 36kD subunit 2)
- Vha36-3 (Vacuolar H[+] ATPase 36kD subunit 3)
- Vha44 (Vacuolar H[+] ATPase 44kD subunit)
- Vha55 (Vacuolar H[+]-ATPase 55kD subunit)
- Vha68-1 (Vacuolar H[+] ATPase 68kD subunit 1)
- Vha68-2 (Vacuolar H[+] ATPase 68 kDa subunit 2)
- Vha68-3 (Vacuolar H[+] ATPase 68kD subunit 3)
- VhaAC39-1 (Vacuolar H[+] ATPase AC39 subunit 1)
- VhaAC39-2 (Vacuolar H[+] ATPase AC39 subunit 2)
- VhaAC45 (Vacuolar H[+] ATPase AC45 accessory subunit)
- VhaAC45RP (VhaAC45-related protein)
- VhaM9.7-a (Vacuolar H[+] ATPase M9.7 subunit a)
- VhaM9.7-b (Vacuolar H[+] ATPase M9.7 subunit b)
- VhaM9.7-c (Vacuolar H[+] ATPase M9.7 subunit c)
- VhaM9.7-d (Vacuolar H[+] ATPase M9.7 subunit d)
- VhaPPA1-1 (Vacuolar H[+] ATPase PPA1 subunit 1)
- VhaPPA1-2 (Vacuolar H[+] ATPase PPA1 subunit 2)
- VhaSFD (Vacuolar H[+]-ATPase SFD subunit)

Gene group: P-p-bond-hydrolysis-driven transporters (PPTMT)
Identifier: FBgg0001893
Parent terms: subgroup of Primary active transporters (PTMT)
Child terms with annotated genes: Atp-binding cassette transporters (ABC-T) (52); P-type atpase transporters (P-TMT) (21); Rotary atpase transporters (ROTTMT) (60)
